Relations of Homo sapiens GNB2 in curated interaction databases, through Pathway Commons

GNB2 interacts with AARSD1 (IntAct) [PMID 25036637]; ACACA (BioGRID) [PMID 37689310]; ACACB (BioGRID) [PMID 37689310]; ACE2 (BioGRID) [PMID 34709727, 36057605]; ACOT9 (BioGRID) [PMID 37689310]; ACSF2 (IntAct/BioGRID) [PMID 28514442]; ACTA1 (BioGRID) [PMID 37689310]; ACTN4 (BioGRID) [PMID 23326349]; ADAM21 (IntAct/BioGRID) [PMID 28514442]; ADCY5 (BioGRID) [PMID 17110384]; ADGRE5 (IntAct/BioGRID) [PMID 28514442]; ADRB2 (BioGRID) [PMID 23798571]; ADSL (BioGRID) [PMID 37689310]; AFG3L2 (BioGRID) [PMID 37689310]; AGR2 (BioGRID) [PMID 30575818]; AHCY (IntAct) [PMID 28877994]; AIMP2 (BioGRID) [PMID 37689310]; AIP (BioGRID) [PMID 37689310]; AK9 (BioGRID) [PMID 37689310]; AKR7A3 (IntAct/BioGRID) [PMID 26186194, 28514442]; ALDH18A1 (BioGRID) [PMID 37689310]; ALDH1B1 (BioGRID) [PMID 37689310]; AMIGO2 (BioGRID) [PMID 37689310]; ANGPTL7 (IntAct/BioGRID) [PMID 28514442]; ANKRD40 (BioGRID) [PMID 37689310].
GNB2 interacts with ANLN (BioGRID) [PMID 31586073]; ANXA1 (IntAct/BioGRID) [PMID 28514442, 33961781]; ANXA7 (IntAct/BioGRID) [PMID 21900206]; APEX1 (BioGRID) [PMID 28986522]; AR (BioGRID) [PMID 32814769]; ARHGEF2 (BioGRID) [PMID 37689310]; ARHGEF28 (BioGRID) [PMID 37689310]; ARL6IP6 (BioGRID) [PMID 33961781]; ARVCF (BioGRID) [PMID 37689310]; ASB6 (IntAct/BioGRID) [PMID 28514442]; ASB7 (BioGRID) [PMID 33961781]; ASNSD1 (BioGRID) [PMID 37689310]; ATF2 (IntAct/BioGRID) [PMID 22304920]; ATG10 (IntAct) [PMID 32814053]; ATG16L1 (BioGRID) [PMID 30196744]; ATG3 (IntAct) [PMID 32814053]; ATP2B1 (BioGRID) [PMID 26344197]; ATP5F1A (BioGRID) [PMID 37689310]; ATP6V0D1 (BioGRID) [PMID 26344197]; ATXN10 (BioGRID/HPRD) [PMID 16498633]; BAG1 (BioGRID) [PMID 34428256]; BHLHE40 (BioGRID) [PMID 35659652]; BMI1 (IntAct) [PMID 34316702]; BMP7 (IntAct/BioGRID) [PMID 28514442]; BORCS8 (BioGRID) [PMID 33961781].
GNB2 interacts with BTBD1 (BioGRID) [PMID 33961781]; BTF3 (BioGRID) [PMID 33644029, 37689310]; CACNA1A (BioGRID) [PMID 9238069]; CACNA1B (BioGRID) [PMID 9238069]; CACNA1E (BioGRID) [PMID 9238069]; CACYBP (BioGRID) [PMID 37689310]; CAND1 (BioGRID) [PMID 37689310]; CANX (IntAct/BioGRID) [PMID 29568061]; CAPNS1 (IntAct/BioGRID/HPRD) [PMID 16169070]; CARD10 (BioGRID) [PMID 37689310]; CBL (BioGRID) [PMID 33512474]; CBLN4 (IntAct/BioGRID) [PMID 28514442]; CBX1 (IntAct/BioGRID) [PMID 20360068]; CCDC6 (BioGRID) [PMID 37689310]; CCDC88A (BioGRID) [PMID 37689310]; CCN1 (BioGRID) [PMID 37689310]; CCNF (BioGRID) [PMID 33729478]; CCT2 (IntAct/BioGRID) [PMID 28514442, 33961781, 37689310]; CCT3 (IntAct/BioGRID) [PMID 28514442, 33961781, 37689310]; CCT4 (IntAct/BioGRID) [PMID 28514442, 33961781, 37689310]; CCT5 (BioGRID) [PMID 33961781, 37689310]; CCT6A (IntAct/BioGRID) [PMID 28514442, 33961781, 37689310]; CCT6B (IntAct/BioGRID) [PMID 28514442, 33961781]; CCT7 (BioGRID) [PMID 33961781, 37689310]; CCT8 (BioGRID) [PMID 33961781, 37689310].
GNB2 interacts with CCZ1 (BioGRID) [PMID 37689310]; CCZ1B (BioGRID) [PMID 37689310]; CD177 (IntAct) [PMID 21193407]; CD27 (IntAct/BioGRID) [PMID 26186194, 28514442]; CD81 (IntAct/BioGRID) [PMID 30024968, 32900848]; CDC37 (BioGRID) [PMID 37689310]; CDK13 (BioGRID) [PMID 26186194]; CDK2 (BioGRID) [PMID 21319273]; CDK9 (BioGRID) [PMID 27684187]; CDKL2 (IntAct/BioGRID) [PMID 32707033]; CDKL3 (IntAct/BioGRID) [PMID 32707033]; CDKN1A (IntAct/BioGRID) [PMID 21900206]; CEP85 (BioGRID) [PMID 37689310]; CFTR (IntAct) [PMID 29924966, 31324722, 35156780, 36012204]; CGAS (BioGRID) [PMID 30471916]; CHD3 (BioGRID) [PMID 28977666]; CHIA (IntAct/BioGRID) [PMID 26186194, 28514442]; CHMP4B (BioGRID) [PMID 31586073]; CHTF18 (BioGRID) [PMID 37689310]; CIAO1 (IntAct/BioGRID) [PMID 24981860]; CLEC16A (BioGRID) [PMID 36538041]; CLEC4D (BioGRID) [PMID 34709727]; CLEC4E (BioGRID) [PMID 34709727]; CLTC (BioGRID) [PMID 37689310]; CLU (IntAct/BioGRID) [PMID 28514442].
GNB2 interacts with CNOT1 (BioGRID) [PMID 37689310]; COMT (BioGRID) [PMID 33961781]; COP1 (BioGRID) [PMID 37689310]; COPG1 (BioGRID) [PMID 37689310]; COX14 (IntAct/BioGRID) [PMID 29568061]; CPLX3 (IntAct/BioGRID) [PMID 28514442]; CRLF1 (BioGRID) [PMID 37689310]; CSNK1A1 (IntAct/BioGRID) [PMID 21988832]; CSNK1G1 (IntAct/BioGRID) [PMID 32707033]; CSRP3 (BioGRID) [PMID 33961781]; CST6 (BioGRID) [PMID 33961781]; CSTPP1 (BioGRID) [PMID 37689310]; CTBP1 (IntAct) [PMID 31041561]; CTSE (IntAct/BioGRID) [PMID 28514442]; CTTN (IntAct) [PMID 28877994]; CUL4A (BioGRID) [PMID 25982117, 37689310]; CYB5R3 (BioGRID) [PMID 31536960]; CYP8B1 (IntAct/BioGRID) [PMID 28514442]; DARS1 (BioGRID) [PMID 37689310]; DBN1 (IntAct/BioGRID) [PMID 26496610]; DCAF12 (BioGRID) [PMID 37689310]; DCD (BioGRID) [PMID 37689310]; DDB1 (BioGRID) [PMID 25982117]; DDX11 (BioGRID) [PMID 37689310]; DDX24 (BioGRID) [PMID 35864588].
GNB2 interacts with DDX47 (BioGRID) [PMID 37689310]; DEFB104A (IntAct/BioGRID) [PMID 28514442]; DEFB104B (IntAct/BioGRID) [PMID 28514442]; DHRS2 (BioGRID) [PMID 37689310]; DHX30 (BioGRID) [PMID 37689310]; DHX37 (BioGRID) [PMID 37689310]; DISC1 (IntAct) [PMID 29961565]; DLD (BioGRID) [PMID 37689310]; DMAP1 (BioGRID) [PMID 33961781]; DNAJC7 (IntAct) [PMID 25036637]; DSP (BioGRID) [PMID 37689310]; DUSP4 (IntAct/BioGRID) [PMID 31980649]; DVL1 (BioGRID) [PMID 37689310]; DYNLT1 (BioGRID) [PMID 28718761]; ECPAS (BioGRID) [PMID 37689310]; ECT2 (BioGRID) [PMID 31586073]; EGFR (BioGRID) [PMID 24797263]; EIF2B4 (BioGRID) [PMID 37689310]; EIF3L (IntAct/BioGRID) [PMID 28514442]; ELMO1 (IntAct) [PMID 23706742]; EPHA2 (BioGRID) [PMID 37689310]; EPPK1 (BioGRID) [PMID 37689310]; ERBB2 (IntAct) [PMID 24189400]; ESR1 (IntAct/BioGRID) [PMID 21182205, 26487511]; ESR2 (BioGRID) [PMID 29509190].
GNB2 interacts with ESRRB (BioGRID) [PMID 24189400]; EYA2 (BioGRID) [PMID 27432908]; EZH2 (BioGRID) [PMID 36517590]; FAM118B (IntAct/BioGRID) [PMID 21900206]; FAM171B (BioGRID) [PMID 37689310]; FANCA (BioGRID) [PMID 14499622]; FASTKD2 (BioGRID) [PMID 37689310]; FAT1 (BioGRID) [PMID 37689310]; FBL (BioGRID) [PMID 37689310]; FBXL14 (IntAct/BioGRID) [PMID 28514442]; FBXW5 (BioGRID) [PMID 33961781]; FDXR (BioGRID) [PMID 37689310]; FKBP4 (BioGRID) [PMID 37689310]; FKBPL (IntAct) [PMID 25036637]; FLNA (IntAct/BioGRID) [PMID 26496610, 37689310]; FMO2 (IntAct/BioGRID) [PMID 28514442]; FSCN1 (BioGRID) [PMID 37689310]; FURIN (BioGRID) [PMID 34709727]; G3BP1 (BioGRID) [PMID 26777405]; GADD45A (IntAct/BioGRID) [PMID 21900206]; GALK2 (IntAct/BioGRID) [PMID 28514442]; GAPDH (BioGRID) [PMID 37689310]; GATA4 (BioGRID) [PMID 35659652]; GBP1 (IntAct/BioGRID) [PMID 28514442]; GCSH (BioGRID) [PMID 33961781].
GNB2 interacts with GDF9 (IntAct/BioGRID) [PMID 28514442]; GLMN (BioGRID) [PMID 37689310]; GM2A (BioGRID) [PMID 33961781]; GNA11 (BioGRID) [PMID 26344197]; GNA13 (BioGRID) [PMID 33961781]; GNAI1 (BioGRID) [PMID 16371464]; GNAI2 (BioGRID) [PMID 16371464, 33961781]; GNAI3 (IntAct/BioGRID) [PMID 16371464, 26186194, 28514442, 33961781]; GNAQ (BioGRID) [PMID 26344197]; GNAS (IntAct/BioGRID) [PMID 26186194, 28514442, 33961781]; GNB1 (BioGRID/HPRD) [PMID 12486123, 33961781]; GNB3 (HPRD) [PMID 12486123]; GNB4 (HPRD) [PMID 12486123]; GNG10 (BioGRID/HPRD) [PMID 7665596, 12486123, 19168127, 19376773, 33961781]; GNG11 (HPRD) [PMID 12486123]; GNG12 (BioGRID/HPRD) [PMID 10409705, 12486123, 19168127, 19376773, 23326349, 37689310]; GNG13 (HPRD) [PMID 11675383, 12486123]; GNG2 (BioGRID/HPRD) [PMID 9789084, 10339615, 12486123, 16301321, 19168127, 19376773 and 3 more]; GNG3 (BioGRID/HPRD) [PMID 8636150, 12486123, 19168127, 19376773]; GNG4 (BioGRID/HPRD) [PMID 7665596, 8636150, 12486123, 19168127, 19376773]; GNG5 (IntAct/BioGRID/HPRD) [PMID 8636150, 12486123, 19168127, 19376773, 28514442, 33961781]; GNG7 (BioGRID) [PMID 8636150, 19168127, 19376773]; GNG8 (BioGRID/HPRD) [PMID 12486123, 19376773]; GNGT1 (DIP/BioGRID/HPRD) [PMID 8636150, 12486123, 33961781]; GNGT2 (BioGRID/HPRD) [PMID 8636150, 12486123, 19168127, 19376773].
GNB2 interacts with GRB7 (IntAct/BioGRID) [PMID 21900206]; GRK2 (BioGRID) [PMID 25982117, 37689310]; GRN (IntAct/BioGRID) [PMID 26186194, 28514442]; GSK3B (IntAct/BioGRID) [PMID 21900206, 32707033]; H1-4 (BioGRID) [PMID 37689310]; H2BC21 (BioGRID) [PMID 23326349]; H3C1 (BioGRID) [PMID 33961781]; H3C10 (BioGRID) [PMID 33961781]; H3C11 (BioGRID) [PMID 33961781]; H3C12 (BioGRID) [PMID 33961781]; H3C2 (BioGRID) [PMID 33961781]; H3C3 (BioGRID) [PMID 33961781]; H3C4 (BioGRID) [PMID 33961781]; H3C6 (BioGRID) [PMID 33961781]; H3C7 (BioGRID) [PMID 33961781]; H3C8 (BioGRID) [PMID 33961781]; H4C1 (BioGRID) [PMID 23326349]; H4C11 (BioGRID) [PMID 23326349]; H4C12 (BioGRID) [PMID 23326349]; H4C13 (BioGRID) [PMID 23326349]; H4C14 (BioGRID) [PMID 23326349]; H4C15 (BioGRID) [PMID 23326349]; H4C16 (BioGRID) [PMID 23326349]; H4C2 (BioGRID) [PMID 23326349]; H4C3 (BioGRID) [PMID 23326349].
GNB2 interacts with H4C4 (BioGRID) [PMID 23326349]; H4C5 (BioGRID) [PMID 23326349]; H4C6 (BioGRID) [PMID 23326349]; H4C8 (BioGRID) [PMID 23326349]; H4C9 (BioGRID) [PMID 23326349]; HADHB (BioGRID) [PMID 31536960, 37689310]; HASPIN (IntAct/BioGRID) [PMID 32707033]; HDAC5 (BioGRID) [PMID 23326349]; HDAC6 (BioGRID) [PMID 35676659]; HELZ (BioGRID) [PMID 37689310]; HERC4 (BioGRID) [PMID 33961781]; HIP1R (BioGRID) [PMID 37689310]; HMOX2 (IntAct/BioGRID) [PMID 26186194, 28514442]; HSDL2 (BioGRID) [PMID 37689310]; HSP90AB1 (BioGRID) [PMID 37689310]; HSP90AB2P (BioGRID) [PMID 37689310]; HSPA1A (BioGRID) [PMID 33961781, 37689310]; HSPA1B (BioGRID) [PMID 33961781, 37689310]; HSPA2 (BioGRID) [PMID 33961781]; HSPA5 (BioGRID) [PMID 36042349]; HSPA6 (BioGRID) [PMID 33961781]; HSPA7 (BioGRID) [PMID 33961781, 37689310]; HSPA8 (BioGRID) [PMID 33961781]; HSPD1 (BioGRID) [PMID 37689310]; HTR2C (IntAct/BioGRID) [PMID 28514442].
GNB2 interacts with HTT (IntAct) [PMID 17500595, 32814053]; HULC (BioGRID) [PMID 32572027]; IARS1 (BioGRID) [PMID 37689310]; IARS2 (BioGRID) [PMID 37689310]; ID3 (IntAct/BioGRID) [PMID 18255255]; IFITM1 (BioGRID) [PMID 34709727]; IFITM3 (BioGRID) [PMID 34709727]; IGFBP1 (IntAct/BioGRID) [PMID 28514442]; IGFBP5 (BioGRID) [PMID 33961781]; IKBKE (IntAct) [PMID 17353931]; IL27RA (IntAct/BioGRID) [PMID 28514442]; IMPDH2 (BioGRID) [PMID 33961781]; IPO4 (BioGRID) [PMID 37689310]; IQGAP1 (BioGRID) [PMID 37689310]; ITGA5 (BioGRID) [PMID 33961781]; JUP (BioGRID) [PMID 37689310]; KCNJ5 (IntAct/BioGRID) [PMID 28514442]; KCTD2 (BioGRID) [PMID 34342229]; KCTD5 (BioGRID) [PMID 34342229]; KEAP1 (BioGRID) [PMID 37689310]; KIF11 (BioGRID) [PMID 37689310]; KIF15 (BioGRID) [PMID 37689310]; KIF20A (BioGRID) [PMID 31586073]; KIF23 (BioGRID) [PMID 31586073]; KIFBP (BioGRID) [PMID 37689310].
GNB2 interacts with KNL1 (BioGRID) [PMID 37689310]; KPNA2 (BioGRID) [PMID 37689310]; KPNA5 (IntAct) [PMID 25158218]; KRAS (BioGRID) [PMID 27684187]; L1TD1 (IntAct) [PMID 25702638]; L2HGDH (BioGRID) [PMID 37689310]; LAMB2 (BioGRID) [PMID 37689310]; LDHA (BioGRID) [PMID 37689310]; LDHB (BioGRID) [PMID 37689310]; LEAP2 (BioGRID) [PMID 33961781]; LGALS1 (BioGRID) [PMID 37689310]; LGALS9 (BioGRID) [PMID 31995728]; LINGO4 (BioGRID) [PMID 37689310]; LPIN1 (BioGRID) [PMID 37689310]; LPIN2 (BioGRID) [PMID 37689310]; LPIN3 (BioGRID) [PMID 37689310]; LRP1 (IntAct/BioGRID) [PMID 28514442]; LRRC40 (BioGRID) [PMID 37689310]; LRRC49 (BioGRID) [PMID 37689310]; LRRK2 (IntAct) [PMID 31046837]; MAGED1 (BioGRID) [PMID 37689310]; MAP3K3 (IntAct) [PMID 14743216]; MAPKAP1 (BioGRID) [PMID 37689310]; MAPT (IntAct/BioGRID) [PMID 35063084, 36634849]; MARF1 (BioGRID) [PMID 37689310].
GNB2 interacts with MARS1 (BioGRID) [PMID 37689310]; MCM5 (BioGRID) [PMID 37689310]; MCM7 (BioGRID) [PMID 37689310]; MED29 (BioGRID) [PMID 33961781]; MEF2A (BioGRID) [PMID 23326349]; MGST1 (BioGRID) [PMID 31536960]; MLF1 (IntAct) [PMID 25036637]; MLF2 (IntAct) [PMID 25036637]; MLLT11 (BioGRID) [PMID 37689310]; MMAB (BioGRID) [PMID 33961781]; MMP26 (IntAct/BioGRID) [PMID 28514442]; MMS19 (BioGRID) [PMID 37689310]; MSH2 (BioGRID) [PMID 37689310]; MTHFD1 (BioGRID) [PMID 37689310]; MTHFD1L (BioGRID) [PMID 37689310]; MTMR7 (BioGRID) [PMID 27432908]; MTNR1B (IntAct/BioGRID) [PMID 17215244, 26514267]; MTOR (BioGRID) [PMID 24462769]; MTR (BioGRID) [PMID 37689310]; MYC (BioGRID) [PMID 29467282, 35013218]; MYH9 (IntAct/BioGRID) [PMID 26496610]; MYL6 (BioGRID) [PMID 37689310]; MYO19 (IntAct/BioGRID) [PMID 26496610]; MYO1C (BioGRID) [PMID 37689310]; NAMPT (BioGRID) [PMID 37689310].
GNB2 interacts with NAPA (IntAct) [PMID 28877994]; NAPG (IntAct) [PMID 28877994]; NAT16 (IntAct/BioGRID) [PMID 28514442]; NDC80 (BioGRID) [PMID 37689310]; NDUFS1 (BioGRID) [PMID 26344197]; NFATC2 (BioGRID) [PMID 23326349]; NLE1 (BioGRID) [PMID 37689310]; NME2 (HPRD) [PMID 12486123]; NMRAL1 (BioGRID) [PMID 31796584]; NOB1 (BioGRID) [PMID 37689310]; NR3C1 (BioGRID) [PMID 15955845]; NSUN2 (BioGRID) [PMID 37689310]; NTRK3 (IntAct/BioGRID) [PMID 28514442]; NUDC (IntAct/BioGRID) [PMID 25036637, 37689310]; NUDCD2 (BioGRID) [PMID 37689310]; NUDCD3 (IntAct/BioGRID) [PMID 25036637, 37689310]; NUP43 (BioGRID) [PMID 37689310]; NUP88 (BioGRID) [PMID 37689310]; NUPR1 (BioGRID) [PMID 32780723]; NYNRIN (BioGRID) [PMID 37689310]; OAT (BioGRID) [PMID 37689310]; OTUD3 (BioGRID) [PMID 33961781]; PACC1 (IntAct/BioGRID) [PMID 28514442]; PAN2 (BioGRID) [PMID 23398456]; PARP12 (IntAct/BioGRID) [PMID 30833792].
GNB2 interacts with PARVG (BioGRID) [PMID 33961781]; PC (BioGRID) [PMID 26344197]; PCBP1 (HPRD) [PMID 11591653]; PCCB (BioGRID) [PMID 37689310]; PCID2 (BioGRID) [PMID 37689310]; PCK2 (BioGRID) [PMID 37689310]; PDCL (IntAct/BioGRID) [PMID 19376773, 28514442, 33961781, 37689310]; PDCL3 (BioGRID) [PMID 33961781, 37689310]; PDE6D (IntAct) [PMID 30257685]; PDHB (IntAct/BioGRID) [PMID 21988832]; PDIA6 (BioGRID) [PMID 37689310]; PDRG1 (BioGRID) [PMID 33961781, 37689310]; PELO (BioGRID) [PMID 37689310]; PFAS (BioGRID) [PMID 37689310]; PFDN1 (IntAct/BioGRID) [PMID 28514442, 33961781, 37689310]; PFDN2 (IntAct/BioGRID) [PMID 25036637, 33961781, 37689310]; PFDN4 (IntAct/BioGRID) [PMID 28514442, 33961781, 37689310]; PFDN5 (IntAct/BioGRID) [PMID 25036637, 28514442, 33961781, 37689310]; PFDN6 (IntAct/BioGRID) [PMID 28514442, 33961781, 37689310]; PFKL (BioGRID) [PMID 37689310]; PFKP (BioGRID) [PMID 37689310]; PHB1 (BioGRID) [PMID 37689310]; PHGDH (IntAct/BioGRID) [PMID 28877994, 37689310]; PIM3 (IntAct/BioGRID) [PMID 32707033]; PKP2 (BioGRID) [PMID 37689310].
GNB2 interacts with PLA2G10 (IntAct/BioGRID) [PMID 28514442]; PLEK2 (BioGRID) [PMID 37689310]; PLEKHA4 (BioGRID) [PMID 31091453]; PLEKHA5 (BioGRID) [PMID 37689310]; PLEKHA7 (IntAct) [PMID 28877994]; PLPBP (BioGRID) [PMID 37689310]; PMAIP1 (BioGRID) [PMID 32913203]; PMM1 (BioGRID) [PMID 26186194]; POLR2A (IntAct) [PMID 36841480]; POLR2B (BioGRID) [PMID 37689310]; POLR3E (IntAct/BioGRID) [PMID 28514442]; POMK (BioGRID) [PMID 26186194]; PPP1CC (BioGRID) [PMID 30344098]; PPP2R2A (BioGRID) [PMID 37689310]; PPP4R1 (BioGRID) [PMID 37689310]; PPP5C (BioGRID) [PMID 37689310]; PPTC7 (BioGRID) [PMID 33961781]; PRAMEF17 (IntAct/BioGRID) [PMID 28514442]; PRDX2 (BioGRID) [PMID 37689310]; PRKCZ (IntAct/BioGRID) [PMID 32707033]; PRKD1 (IntAct/BioGRID) [PMID 31980649]; PRKN (IntAct/BioGRID) [PMID 32814053, 35256949, 35509820]; PRMT3 (BioGRID) [PMID 33961781]; PRORP (BioGRID) [PMID 37689310]; PSMC5 (BioGRID) [PMID 33961781, 37689310].
GNB2 interacts with PSMC6 (BioGRID) [PMID 37689310]; PSMD2 (IntAct) [PMID 25036637]; PTGES3L-AARSD1 (IntAct) [PMID 25036637]; PTPN13 (BioGRID) [PMID 37689310]; PUM2 (BioGRID) [PMID 37689310]; PYCR1 (BioGRID) [PMID 37689310]; PYGB (BioGRID) [PMID 37689310]; R3HDM2 (BioGRID) [PMID 37689310]; RAB3IL1 (BioGRID) [PMID 33961781]; RAB7A (IntAct/BioGRID) [PMID 26496610]; RACK1 (BioGRID) [PMID 37689310]; RAD18 (BioGRID) [PMID 27377895]; RAF1 (DIP/BioGRID/HPRD) [PMID 7782277]; RASD2 (BioGRID) [PMID 19255495]; RBM11 (BioGRID) [PMID 37689310]; RCC1 (IntAct/BioGRID) [PMID 21900206]; REG1B (BioGRID) [PMID 33961781]; RFC2 (BioGRID) [PMID 37689310]; RGS6 (BioGRID) [PMID 10339615]; RHOC (BioGRID) [PMID 26344197]; RICTOR (BioGRID) [PMID 37689310]; RIGI (BioGRID) [PMID 32513696]; RIN1 (BioGRID) [PMID 37689310]; RIPK3 (IntAct) [PMID 14743216]; RNF11 (IntAct) [PMID 32814053].
GNB2 interacts with RNF113A (BioGRID) [PMID 35819319]; RNF213 (BioGRID) [PMID 37689310]; RNF40 (BioGRID) [PMID 37689310]; RPAP1 (BioGRID) [PMID 37689310]; RPL10 (BioGRID) [PMID 37689310]; RPL17 (BioGRID) [PMID 37689310]; RPL22 (BioGRID) [PMID 37689310]; RPL23 (BioGRID) [PMID 37689310]; RPL27A (BioGRID) [PMID 37689310]; RPL3 (BioGRID) [PMID 37689310]; RPL5 (BioGRID) [PMID 37689310]; RPL7A (BioGRID) [PMID 37689310]; RPL9 (BioGRID) [PMID 37689310]; RPL9P7 (BioGRID) [PMID 37689310]; RPL9P8 (BioGRID) [PMID 37689310]; RPN1 (IntAct) [PMID 28877994]; RPRD1B (IntAct) [PMID 28877994]; RPS11 (BioGRID) [PMID 37689310]; RPS14 (BioGRID) [PMID 37689310]; RPS15A (BioGRID) [PMID 37689310]; RPS3 (BioGRID) [PMID 37689310]; RPS4X (BioGRID) [PMID 37689310]; RPS6 (BioGRID) [PMID 37689310]; RPS7 (BioGRID) [PMID 37689310]; RPS9 (BioGRID) [PMID 37689310].
GNB2 interacts with RPSA (IntAct) [PMID 28877994]; RRBP1 (IntAct) [PMID 28877994]; RSPRY1 (IntAct) [PMID 28877994]; RTCB (BioGRID) [PMID 37689310]; RUNX2 (BioGRID) [PMID 37689310]; RYK (BioGRID) [PMID 33961781]; SAFB (IntAct) [PMID 28877994]; SCMH1 (IntAct/BioGRID) [PMID 28514442]; SDC4 (IntAct) [PMID 28877994]; SEC13 (IntAct) [PMID 28877994]; SEC23A (IntAct) [PMID 28877994]; SEC23B (IntAct) [PMID 28877994]; SEC24C (IntAct) [PMID 28877994]; SEC61A1 (BioGRID) [PMID 37689310]; SEH1L (IntAct/BioGRID) [PMID 28877994, 37689310]; SEMA7A (IntAct) [PMID 28877994]; SEPHS1 (IntAct) [PMID 28877994]; SEPTIN2 (IntAct) [PMID 28877994]; SEPTIN7 (IntAct) [PMID 28877994]; SERINC1 (IntAct/BioGRID) [PMID 28514442]; SERPINH1 (IntAct) [PMID 28877994]; SET (IntAct) [PMID 28877994]; SETD1A (IntAct) [PMID 28877994]; SF1 (IntAct) [PMID 28877994]; SFPQ (IntAct) [PMID 28877994].
GNB2 interacts with SGF29 (IntAct) [PMID 28877994]; SGO2 (BioGRID) [PMID 26186194]; SGTA (IntAct) [PMID 28877994]; SH3BP1 (BioGRID) [PMID 37689310]; SH3GL1 (IntAct) [PMID 28877994]; SH3KBP1 (IntAct) [PMID 28877994]; SHBG (IntAct/BioGRID) [PMID 28514442]; SHKBP1 (IntAct) [PMID 28877994]; SIPA1L3 (IntAct) [PMID 28877994]; SLBP (IntAct) [PMID 28877994]; SLC25A1 (BioGRID) [PMID 37689310]; SLC25A10 (BioGRID) [PMID 37689310]; SLC25A13 (BioGRID) [PMID 37689310]; SLC25A3 (BioGRID) [PMID 37689310]; SLC25A6 (BioGRID) [PMID 37689310]; SLC29A1 (IntAct/BioGRID) [PMID 28514442]; SLC4A8 (IntAct/BioGRID) [PMID 28514442]; SLC6A5 (IntAct/BioGRID) [PMID 28514442]; SMC4 (BioGRID) [PMID 37689310]; SMN1 (IntAct) [PMID 28877994]; SMN2 (IntAct) [PMID 28877994]; SMTN (IntAct) [PMID 28877994]; SNCA (IntAct/BioGRID) [PMID 18614564, 32814053]; SNRNP70 (IntAct/BioGRID) [PMID 28877994, 29802200]; SNW1 (IntAct) [PMID 28877994].
GNB2 interacts with SNX9 (IntAct) [PMID 28877994]; SOD1 (IntAct) [PMID 32814053]; SORBS1 (IntAct) [PMID 28877994]; SORBS2 (IntAct) [PMID 28877994]; SP6 (IntAct/BioGRID) [PMID 26186194, 28514442]; SPCS3 (BioGRID) [PMID 33961781]; SPEG (BioGRID) [PMID 37689310]; SPINT1 (IntAct) [PMID 28877994]; SPPL2B (BioGRID) [PMID 33961781]; SPRED1 (IntAct) [PMID 32814053]; SPTAN1 (IntAct) [PMID 28877994]; SPTBN1 (IntAct) [PMID 28877994]; SQSTM1 (IntAct) [PMID 28877994]; SRC (IntAct) [PMID 28877994]; SRRM2 (IntAct) [PMID 28877994]; SRRT (IntAct) [PMID 28877994]; SRSF3 (BioGRID) [PMID 37689310]; SSR1 (IntAct) [PMID 28877994]; SSR4 (BioGRID) [PMID 37689310]; STAT1 (BioGRID) [PMID 23326349]; STAT3 (BioGRID) [PMID 23326349]; STAT5A (IntAct/BioGRID) [PMID 21900206]; STIP1 (IntAct) [PMID 25036637]; STK3 (IntAct/BioGRID) [PMID 32707033]; STOML2 (IntAct) [PMID 28877994].
GNB2 interacts with STON2 (IntAct) [PMID 28877994]; STX8 (BioGRID) [PMID 33961781]; SUPT6H (BioGRID) [PMID 33961781]; SYNPO (IntAct/BioGRID) [PMID 26496610]; TAF8 (BioGRID) [PMID 23326349]; TANC2 (BioGRID) [PMID 37689310]; TARDBP (IntAct/BioGRID) [PMID 28514442, 32814053]; TBC1D1 (BioGRID) [PMID 37689310]; TBC1D2B (BioGRID) [PMID 37689310]; TBCK (IntAct/BioGRID) [PMID 32707033]; TBK1 (BioGRID) [PMID 37689310]; TBP (BioGRID) [PMID 23326349]; TCP1 (IntAct/BioGRID) [PMID 28514442, 33961781, 37689310]; TCTN1 (IntAct/BioGRID) [PMID 28514442]; TEX101 (IntAct) [PMID 30097533]; TFAP2A (IntAct) [PMID 24835590]; TFCP2 (BioGRID) [PMID 31501420]; TGFBR1 (BIND/BioGRID/HPRD) [PMID 15761153]; TINAGL1 (IntAct/BioGRID) [PMID 26186194, 28514442]; TK1 (BioGRID) [PMID 37689310]; TMEM134 (BioGRID) [PMID 33961781]; TMEM33 (BioGRID) [PMID 37689310]; TMPRSS12 (IntAct/BioGRID) [PMID 28514442]; TNIP2 (BioGRID) [PMID 27609421]; TNRC6A (BioGRID) [PMID 37689310].
GNB2 interacts with TP53 (BioGRID) [PMID 25144556, 33961781]; TPPP (BioGRID) [PMID 33961781]; TRAF6 (IntAct) [PMID 17353931]; TRIM25 (IntAct) [PMID 22810585]; TRIM28 (BioGRID) [PMID 29955894]; TRIM31 (BioGRID) [PMID 34650049]; TRIM67 (BioGRID) [PMID 33378226, 36215168]; TRIM9 (BioGRID) [PMID 33378226]; TRIP13 (BioGRID) [PMID 37689310]; TSC22D1 (IntAct/BioGRID) [PMID 21900206]; TTC4 (BioGRID) [PMID 37689310]; TTC9C (BioGRID) [PMID 33961781]; TUBA1B (HPRD) [PMID 8308009, 12486123]; TUBB2B (BioGRID) [PMID 33961781]; TUBB4B (BioGRID) [PMID 37689310]; TUBB6 (BioGRID) [PMID 37689310]; TUBB8 (BioGRID) [PMID 37689310]; TUBG1 (IntAct/BioGRID) [PMID 29568061, 37689310]; TUFM (BioGRID) [PMID 37689310]; TWF1 (IntAct/BioGRID) [PMID 32707033]; TXNDC12 (BioGRID) [PMID 37689310]; TXNDC9 (IntAct/BioGRID) [PMID 28514442, 37689310]; TXNL1 (BioGRID) [PMID 37689310]; UBC (BioGRID) [PMID 16196087]; UBE2C (IntAct) [PMID 32814053].
GNB2 interacts with UBE2D1 (IntAct) [PMID 32814053]; UBE2D2 (IntAct) [PMID 32814053]; UBE2D3 (IntAct) [PMID 32814053]; UBE2D4 (IntAct) [PMID 32814053]; UBE2F (IntAct) [PMID 32814053]; UBE2G1 (IntAct) [PMID 32814053]; UBE2H (IntAct) [PMID 32814053]; UBE2J2 (IntAct) [PMID 32814053]; UBE2K (IntAct) [PMID 32814053]; UBE2L6 (IntAct) [PMID 32814053]; UBE2M (IntAct) [PMID 32814053]; UBE2O (IntAct/BioGRID) [PMID 32814053, 36273042]; UBE2Q1 (IntAct) [PMID 32814053]; UBE2Q2 (IntAct) [PMID 32814053]; UBE2S (IntAct) [PMID 32814053]; UBE2T (IntAct) [PMID 32814053]; UBE2U (IntAct) [PMID 32814053]; UGDH (BioGRID) [PMID 37689310]; UPP1 (BioGRID) [PMID 37689310]; UQCRC2 (BioGRID) [PMID 37689310]; USP50 (IntAct/BioGRID) [PMID 19615732]; USP54 (BioGRID) [PMID 37689310]; VBP1 (IntAct/BioGRID) [PMID 28514442, 33961781, 37689310]; VDAC1 (BioGRID) [PMID 31536960]; VDAC2 (BioGRID) [PMID 31536960].
GNB2 interacts with VDAC3 (BioGRID) [PMID 31536960, 37689310]; VHL (IntAct) [PMID 32814053]; VPS13C (BioGRID) [PMID 37689310]; VWA2 (BioGRID) [PMID 33961781]; WDR36 (BioGRID) [PMID 33961781]; WNK2 (BioGRID) [PMID 37689310]; WRAP73 (BioGRID) [PMID 26186194]; XPO1 (BioGRID) [PMID 26673895]; YAP1 (BioGRID) [PMID 31501420]; ZC3H7B (BioGRID) [PMID 37689310]; ZDHHC5 (IntAct/BioGRID) [PMID 31402609, 37689310]; ZNF212 (BioGRID) [PMID 26264872]; ZNF517 (IntAct/BioGRID) [PMID 28514442]; ZRANB1 (BioGRID) [PMID 35944360].
GNB2 is in a complex with GNAI1 (CORUM) [PMID 25733868]; GNAS (CORUM) [PMID 25733868]; GNG10 (CORUM) [PMID 25733868]; GNG11 (CORUM) [PMID 25733868]; GNG12 (CORUM) [PMID 25733868]; GNG13 (CORUM) [PMID 25733868]; GNG2 (CORUM) [PMID 25733868]; GNG3 (CORUM) [PMID 25733868]; GNG4 (CORUM) [PMID 25733868]; GNG5 (CORUM) [PMID 25733868]; GNG7 (CORUM) [PMID 25733868]; GNG8 (CORUM) [PMID 25733868]; GNGT1 (CORUM) [PMID 25733868].